mmu-miR-683
Mus musculus, Enrichr library miRTarBase 2017

Set type: experimentally supported targets of a microRNA
Resource: http://mirtarbase.mbc.nctu.edu.tw/

Genes (16):
Adcy1, C1ORF21, Cpm, Cpox, Dmbx1, Elavl3, Hipk3, Klhl21, Mrps14, Mtf2, Prrc1, Rbm39, Rragd, Sap18, Slc5a3, Vmp1
